# FGFR1 (fibroblast growth factor receptor 1)

Organism: Homo sapiens
Source: KEA3, PTMsigDB library
Content: substrates from PTMsigDB

Substrates (8):
- ZMYM2 (zinc finger MYM-type containing 2)
- PDK1 (pyruvate dehydrogenase kinase 1)
- AMOTL2 (angiomotin like 2)
- FGFR1 (fibroblast growth factor receptor 1)
- ACAT1 (acetyl-CoA acetyltransferase 1)
- PDP1 (pyruvate dehydrogenase phosphatase catalytic subunit 1)
- LDHA (lactate dehydrogenase A)
- ITGB4 (integrin subunit beta 4)
